Disease: facial hemiatrophy
Species: Rattus norvegicus
Database: Rat Genome Database disease ontology annotations
Description: A syndrome characterized by slowly progressive unilateral atrophy of facial subcutaneous fat, muscle tissue, skin, cartilage, and bone. The condition typically progresses over a period of 2-10 years and then stabilizes.
Identifier: DOID:1757
Synonyms: facial hemiatrophies; Facial Hemiatrophy of Romberg; hemifacial atrophies; Hemifacial Atrophy; Parry Romberg Disease; Parry Romberg Syndrome
Parent terms: is a facial nerve disease; is a syndrome; is a mouth disease
Evidence codes: ISO sequence orthology

Genes annotated directly (4):
- Ube3b (ubiquitin protein ligase E3B): ISO from ClinVar PMID:25741868
- Ash1l (ASH1 like histone lysine methyltransferase): ISO from ClinVar PMID:25741868
- Dyrk1a (dual specificity tyrosine phosphorylation regulated kinase 1A): ISO from ClinVar PMID:25741868
- Ehmt1 (euchromatic histone lysine methyltransferase 1): ISO from ClinVar PMID:25741868
